Set: TG(20:1(11Z)/22:1(13Z)/22:5(7Z,10Z,13Z,16Z,19Z))
Species: Homo sapiens
Database: Harmonizome dataset HMDB Metabolites of Enzymes
Link: http://www.hmdb.ca/metabolites/HMDB50563
Set type: metabolite
Association: protein-metabolite associations by manual literature curation
Measurement: association by literature curation

Genes (34):
APOA1, APOA4, APOA5, APOB, APOC3, APOE, CD36, CEL, CES1, CETP, CPT1A, CPT1B, CPT2, DGAT1, DGAT2, LIPA, LIPC, LIPE, LIPF, LIPG, LPL, MGLL, MOGAT1, MOGAT2, MOGAT3,
MTTP, P4HB, PLB1, PNLIP, PNLIPRP1, PNLIPRP2, PNPLA3, PNPLA4, SLC27A1
